Organism: Saccharomyces cerevisiae S288C
Source: Alliance of Genome Resources disease annotations
Evidence codes: IEA electronic annotation

Associated genes (1):
- PRE7 (proteasome core particle subunit beta 6): implicated via orthology, IEA based on Prosβ6 (Dme)

Disease: Kennedy's disease
A spinal muscular dystrophy that has material basis in an X-linked recessive expansion of CAG triplet repeats (glutamine) in exon 1 of AR gene encoding the androgen receptor.
Identifier: DOID:0060161
Synonyms: KD; Kennedy disease; Kennedys disease; Kennedy spinal and bulbar muscular atrophy; Kennedy Syndrome; SBMA
Parent terms: is a X-linked recessive disease; is a spinal muscular atrophy; is a Nervous System Heredodegenerative Disorders
